carbohydrate transmembrane transport
Arabidopsis thaliana, Gene Ontology annotations

The process in which a carbohydrate is transported across a membrane.

Identifier: GO:0034219
Synonyms: carbohydrate membrane transport; transmembrane carbohydrate transport
Parent terms: is a carbohydrate transport; is a transmembrane transport
Child terms with annotated genes: monosaccharide transmembrane transport (28); glycerol transmembrane transport (2); sorbitol transmembrane transport (1); mannitol transmembrane transport (1); glycerate transmembrane transport (1); sucrose transmembrane transport (2)
Aspect: biological process
Evidence codes: IEA electronic annotation; IGI genetic interaction; TAS traceable author statement

Genes annotated directly (2):
- STP6 (sugar transporter 6): acts upstream of or within, TAS PMID:12529516
- STP14 (sugar transporter 14): involved in, IGI with SGD:S000004071 PMID:20627950

Genes annotated directly: involved in, IEA (40):
- SWEET9 (Nodulin MtN3 family protein)
- AT2G20780 (Major facilitator superfamily protein)
- AT4G04750 (Major facilitator superfamily protein)
- AT3G05150 (Major facilitator superfamily protein)
- SWEET2 (Nodulin MtN3 family protein)
- PMT1 (polyol/monosaccharide transporter 1)
- SWEET1 (Nodulin MtN3 family protein)
- AT1G19450 (Major facilitator superfamily protein)
- AT1G54730 (Major facilitator superfamily protein)
- PMT6 (Major facilitator superfamily protein)
- PMT2 (polyol/monosaccharide transporter 2)
- AT3G05160 (Major facilitator superfamily protein)
- SAG29 (senescence-associated gene 29)
- SWEET11 (Nodulin MtN3 family protein)
- AT3G20460 (Major facilitator superfamily protein)
- SWEET12 (bidirectional sugar transporter SWEET12-like protein)
- SWEET4 (Nodulin MtN3 family protein)
- SWEET7 (Nodulin MtN3 family protein)
- AT1G08900 (Major facilitator superfamily protein)
- SWEET10 (Nodulin MtN3 family protein)
- SFP2 (Major facilitator superfamily protein)
- AT4G04760 (Major facilitator superfamily protein)
- SWEET3 (Nodulin MtN3 family protein)
- SUC9 (sucrose-proton symporter 9)
- SWEET6 (Nodulin MtN3 family protein)
- SFP1 (Major facilitator superfamily protein)
- AtVEX1 (Nodulin MtN3 family protein)
- AT1G08890 (Major facilitator superfamily protein)
- SWEET14 (Nodulin MtN3 family protein)
- AT2G18480 (Major facilitator superfamily protein)
- SWEET13 (Nodulin MtN3 family protein)
- AT3G05165 (Major facilitator superfamily protein)
- ERD6 (Major facilitator superfamily protein)
- AT2G48020 (Major facilitator superfamily protein)
- ERDL6 (Major facilitator superfamily protein)
- AT3G05400 (Major facilitator superfamily protein)
- PMT5 (polyol/monosaccharide transporter 5)
- PGLCT (plastidic GLC translocator)
- AT5G18840 (Major facilitator superfamily protein)
- SWEET8 (Nodulin MtN3 family protein)

Further genes annotated to more specific terms (29):
- ANTR2 (Major facilitator superfamily protein)
- AT1G05030 (Major facilitator superfamily protein)
- AT1G34020 (Nucleotide-sugar transporter family protein)
- AT1G34580 (Major facilitator superfamily protein)
- AT1G67300 (Major facilitator superfamily protein)
- AT3G19940 (Major facilitator superfamily protein)
- AT3G57990 (uncharacterized protein)
- AT4G09810 (Nucleotide-sugar transporter family protein)
- AT5G17010 (Major facilitator superfamily protein)
- AT5G26250 (Major facilitator superfamily protein)
- AT5G59250 (Major facilitator superfamily protein)
- AT5G61520 (Major facilitator superfamily protein)
- ESL1 (ERD (early response to dehydration) six-like 1)
- LrgB (uncharacterized protein)
- MSS1 (Major facilitator superfamily protein)
- NIP6;1 (NOD26-like intrinsic protein 6;1)
- SGB1 (Major facilitator superfamily protein)
- STP1 (sugar transporter 1)
- STP11 (sugar transporter 11)
- STP12 (sugar transporter protein 12)
- STP2 (sugar transporter 2)
- STP4 (sugar transporter 4)
- STP7 (sugar transporter protein 7)
- STP9 (sugar transporter 9)
- SUT4 (sucrose transporter 4)
- SWEET16 (Nodulin MtN3 family protein)
- SWEET17 (Nodulin MtN3 family protein)
- TMT1 (tonoplast monosaccharide transporter1)
- VGT1 (vacuolar glucose transporter 1)
